GO term: peroxisomal membrane
Species: Xenopus tropicalis
Database: Gene Ontology annotations
Description: The lipid bilayer surrounding a peroxisome.
Identifier: GO:0005778
Synonyms: peroxisome membrane
Parent terms: is a microbody membrane; part of peroxisome
Aspect: cellular component
Evidence codes: IBA biological aspect of ancestor; IEA electronic annotation; ISS sequence or structural similarity

Genes annotated directly (1):
- atad1 (ATPase family, AAA domain containing 1): located in, ISS; IEA

Genes annotated directly: located in, IEA | is active in, IBA (16):
abcd1, abcd2, abcd3, far1, fis1, gnpat, hmgcr, pex10, pex11a, pex11b, pex12, pex13, pex19, pex3, slc25a17, trim37

Genes annotated directly: located in, IEA (15):
- acbd4 (acyl-CoA binding domain containing 4)
- acbd5 (acyl-CoA binding domain containing 5)
- acbd7 (acyl-CoA binding domain containing 7)
- agps (alkylglycerone phosphate synthase)
- dbi (diazepam binding inhibitor (GABA receptor modulator, acyl-CoA binding protein))
- decr2 (2,4-dienoyl-CoA reductase 2)
- dhrs7b (dehydrogenase/reductase (SDR family) member 7B)
- nbr1 (neighbor of BRCA1 gene 1)
- pex11g (peroxisomal biogenesis factor 11 gamma)
- pex14 (peroxisomal biogenesis factor 14)
- pex16 (peroxisomal biogenesis factor 16)
- pex2 (peroxisomal biogenesis factor 2)
- pex26 (peroxisomal biogenesis factor 26)
- syt7 (synaptotagmin 7)
- tmem35a (transmembrane protein 35A)

Genes annotated directly: is active in, IBA (8):
- abcd4 (ATP binding cassette subfamily D member 4)
- LOC100494829 (dihydroxyacetone phosphate acyltransferase)
- pex1 (peroxisomal biogenesis factor 1)
- pex5 (peroxisomal biogenesis factor 5)
- pex5l (peroxisomal biogenesis factor 5-like)
- pex6 (peroxisomal biogenesis factor 6)
- pxmp2 (peroxisomal membrane protein 2)
- pxmp4 (peroxisomal membrane protein 4)
